Cell type: Perivascular macrophage, Undefined
Species: Homo sapiens
Database: CellMarker 2.0
Papers: Cross-Species Single-Cell Analysis Reveals Divergence of the Primate Microglia Program. Cell 2019 (PMID 31835035)
Tissue: Undefined
Condition: normal

Marker genes (1):
- AIF1 (allograft inflammatory factor 1): review (PMID 31835035)
